# Receptors, Tumor Necrosis Factor

Organism: Homo sapiens
Source: Enrichr library dbGaP
Set type: genes mapped to variants associated with a trait
Resource: http://www.ncbi.nlm.nih.gov/gap

Genes (9):
- CYFIP2 (cytoplasmic FMR1 interacting protein 2)
- TRRAP (transformation/transcription domain associated protein)
- PLAC9 (placenta associated 9)
- RBL2 (RB transcriptional corepressor like 2)
- PCDH10 (protocadherin 10)
- AGMO (alkylglycerol monooxygenase)
- CTIF (cap binding complex dependent translation initiation factor)
- NMUR2 (neuromedin U receptor 2)
- PRKN (parkin RBR E3 ubiquitin protein ligase)
